Gene list: LINC02304
Species: Homo sapiens
Database: Enrichr library lncHUB lncRNA Co-Expression
Set type: genes whose expression correlates most with the named gene across public RNA-seq samples
Resource: https://amp.pharm.mssm.edu/lnchub/

Genes (100):
ACSBG2, ACTL7A, ACTL7B, ACTL9, ACTRT2, ANKRD7, BEST3, BOD1L2, BPIFA3, C10orf62, C16orf78, C16orf82, CAPZA3, CATSPER3, CCDC34, CCDC70, CCT2, CDSN, CETN1, CIMIP4, CISD1, CMA1, CMTM2, CNOT2, CYLC2,
CYP2W1, DEFB119, DEFB121, DSG1, EEF1AKMT3, EPPIN, EPPIN-WFDC6, FAM187A, FAM236A, FAM236B, FAM24A, FRG1, FRS2, GARIN3, GK2, GPR6, H1-7, HMGB4, HMGN5, HRNR, IQCF3, IRGC, KCNMB4, KIF2B, KPRP,
LCE3A, MARCHF9, METTL1, OOSP2, OR4L1, OR6P1, P3R3URF, PAEP, PDHA2, PGK2, POM121L12, PPP3R2, PRM1, PRM2, PRR30, PSMB6, PSORS1C1, PTPRB, PTTG2, PXT1, RAB3IP, RBMX2, RP9, RWDD1, SCP2D1,
SCT, SEC61G, SHCBP1L, SPATA19, SPATA3, SREK1IP1, SUN5, SURF2, SYNDIG1L, TERB1, TEX44, TEX51, TIMM10, TMCO5A, TOMM20L, TSFM, TSPAN31, TSSK1B, UBQLN3, UQCR11, YEATS4, ZNF593, ZNHIT3, ZNRF4, ZPBP2
